NR2F2 K562 HG19
Homo sapiens, ChEA3, ENCODE ChIP-seq library

Content: genes bound by the factor in one ENCODE ChIP-seq experiment

Putative targets (1273):
PCYT1A, CACYBP, ITGB1BP1, LRPPRC, EWSR1, LUC7L, ZNF565, VASP, KIF18A, TBCD, SLC39A11, SLC35F5, LTN1, LAS1L, IBA57, TMEM41B, RPL32, RPS27, TSLIG3B, REXO4, RRP1, NSMCE2, MRPL1, BAG4, BABAM2,
UBE2G2, TGM2, RFC2, DDIT3, ART1, TPCN1, POFUT3, HMG20A, TTF1, INTS9, PPOX, ACP2, UBE2T, RPL37A, NCSTN, TXNDC2, CALM2, ATF1, MIR4738, URM1, WARS2, KLK13, ZNF681, PDXK, FRMD8,
BFAR, FANCA, PDSS1, SCRN3, HEATR1, CRTC2, EIF3I, IPO11, ABHD8, PLOD3, ALKBH2, ASCC1, PTPN4, SNRNP35, CCDC121, MUS81, DCTPP1, STX16-NPEPL1, IL11RA, R3HCC1, CCT8, CCNC, SASS6, KDM3B, STT3A,
APBA3, HNRNPA2B1, FSCN1, LTV1, PSMA5, TRUB2, EXOSC9, DNLZ, MRPS21, UQCRQ, RNF20, COPS4, GORAB, TFB2M, SNAR-A6, CATSPERG, CCDC163, ZSCAN9, MIR3190, POLR2M, H2BC4, MAP3K11, UBR2, CASS4, ZNF589,
ZNF808, RNF121, ASIC4, SNRNP70, RPL22, DDX20, UGGT1, PPME1, GFM2, NSL1, IRF3, RPS26, TCTA, UFSP2, GMCL1, GPN2, LRRC59, NOL12, THSD1P1, USP20, CLUL1, EMC3, RBBP4, FIBCD1, BORCS5,
YIPF3, POLR1E, MIR4740, UCA1, BLOC1S1, AGA, GOLPH3, NOC2L, IGF1, SF3B5, MRPL2, YTHDC2, ANP32E, RBMX, ADK, NEURL2, RBAK, SEC61G, GP6, ZNF576, PRMT9, SEC61B, EXOG, AMN1, SNAR-A1,
MRPS28, MIR3917, RPRD1B, AARS2, TK1, GIN1, PARL, MRPL21, MECR, LNP1, RAB3D, IARS1, NAT10, PKIG, RNF125, NOL9, ZSCAN25, RPL35A, NDUFV3, PRSS16, H2BC9, HCG25, TTC33, GTF2H3, TMEM101,
ULK3, ORC1, RPL3, LANCL1, C1RL, ZNF629, MRPS12, EEF1B2, ASNSD1, SKIC3, PRAME, PRP4K, SNRPB, SH2D2A, TTI1, MS4A3, CEPT1, PKP3, LAMTOR5, CT45A3, CLCC1, CAND1, STRA8, PCYT1B, PRPF6,
PDRG1, PTCD2, INO80B, ZNF564, CKLF, GNS, ST20, PUM3, GSTA4, WDPCP, VPS25, HSF2BP, AHSP, CTU2, YAE1, TICAM2, AP3B1, ARB2A, BLOC1S5, ZMPSTE24, DARS2, UBASH3A, THOC2, INHA, RPL10A,
CARD8, ITFG2, TPPP3, CCDC24, GNG5, BCAT1, PRMT7, CDK5RAP1, AQP8, DNAJC16, ASCC2, TFRC, ZNF691, NDUFS5, RSRC2, CDCA5, PLA2G15, CREM, CETN3, NDUFV1, MRPS18C, INKA2, CENPF, PRKAB1, SRF,
DCTN5, STMN1, ANKRD18DP, APLF, TTC23L, AUP1, HNRNPH1, CBLL1, DPH3, LATS1, NAF1, SEC22B, PRPF38A, MAGEA2, KRT8, METTL15, MIR1208, NCAPG, RPL24, RNF216P1, KIF20A, WASHC2A, MIR3191, IKZF4, WDR24,
TMCO6, SLC33A1, FOSL1, S100A13, RANBP10, NAGK, GORASP1, MAP1LC3B, MRPL38, EGFL7, HNRNPA1L2, UNC45A, CSAG1, BLOC1S5-TXNDC5, SCAMP2, POLR1C, MRPS24, SPG11, CCNA2, NSRP1, MIR1181, SCARNA2, ALG3, ETFA, RPL9,
RPS19, TIPARP, SF3B3, PRKCSH, MRPL24, HPS5, H2AC20, NOA1, HSPA5, IFT56, TPRKB, IRF9, PAM16, ALKBH1, ACOT8, ZNF326, EME2, CLNS1A, TNPO3, TMEM79, MAPK14, METTL14, CT45A2, FANCI, SPPL2B,
KDM1A, ARNT, TTC14, YIPF2, AIFM2, GALNT5, CIRSR, KLHDC10, RPL36A, GRWD1, ZNF438, WASHC2EP, CYB561D1, SCNM1, SNAR-A14, RAB18, SSBP2, EIF2B1, FAM120B, SNHG8, TBC1D22A, TRIP4, H2AX, TSFM, PCMT1,
LSM7, TRIAP1, CEP164, PADI4, NDUFS3, SRPRA, TRIP6, RGS5, OPHN1, STAG3L3, NOLC1, CRADD, IST1, SYVN1, TARBP2, JUN, MDM4, IPO13, KLHL18, PDE12, RBM19, MDH2, LINC00526, RPL14, TMED10,
GYPB, GTF2H2B, SRSF7, RNF141, TMEM208, INTS10, CTSC, ZBTB3, DNAJB9, FRA10AC1, NUDT9, RHD, SNAR-A11, AP4E1, ITM2A, EIF4G2, MORN1, DCP1A, SLC9B1, PILRB, NUP107, FNTB, SNORD60, WDR7, MIEN1,
FBXW11, HOXC10, NUP188, THAP9, NXF1, CWC25, SLIRP, ANKRA2, VPS37C, PYGO2, PLK4, EIF3CL, NME6, BRPF1, GOT2, ELP3, TGOLN2, ZBED5, MKRN2, ZNF614, PDE8A, MLF2, MATR3, FOXRED1, U2SURP,
RABGGTB, MRPS34, ABCA17P, RPL23A, BPHL, NCBP2, COQ7, CDC73, STOML2, NDUFA2, TSC1, CCDC51, TUFM, RFESD, PNO1, ZNHIT6, SH3BGR, RBM34, RFC4, DDX51, H4C8, TRIM4, POLB, CNST, AKIRIN2,
PLVAP, ZNF268, GEMIN8P4, QTRT1, GSTK1, PMAIP1, CCNDBP1, YTHDC1, PLA2G6, ACTR3, ACOT13, TAFAZZIN, TMED2, HIGD2A, MRFAP1, APOBEC3C, DPH7, DCAF10, SMG5, NELFA, SPOCD1, ADGRG7, INTS12, TMEM53, OTUD6B,
FBXO4, SPRYD4, GABPA, CLTC, RCL1, RNF166, ILK, NUFIP2, NDUFA3, AASDH, COQ4, SLC25A36, POLE3, MIR4664, ASB6, ENOPH1, THAP1, IWS1, TRIM52, UBAC2-AS1, LSS, SNAR-A8, SRSF10, STX18-AS1, NIF3L1,
ZNF746, STAG3L2, TIGD4, PDCD2, EXOC4, SERPINB9, IPO4, SPTY2D1, APOBEC3F, SLC45A4, DNAAF11, SLC39A3, RPL36, BTK, GGCX, ARL1, PDCL3, CLIC2, SUCLG1, ZNF205, STEAP1B, RIC8A, HSPE1-MOB4, GDF15, SEC14L1,
THRAP3, ATXN2, SLC60A2, SETMAR, FBL, YWHAZ, CSTF3, TRAK2, TMEM59, CCR4, MINDY3, ACADM, CDC123, ZDHHC4, YJU2B, CDK1, NDUFAF1, HOOK2, POLA2, RPL36A-HNRNPH2, PER1, GLB1, RPL19, TTC31, SRSF5,
MRPS27, RMDN3, GTF2E2, OPA3, TEN1-CDK3, AP3M1, LZTR1, TIMM9, ZMYM1, TMEM107, TCEANC2, ERGIC3, UBALD1, RBM14, DYNLT1, LSM3, HEPH, ATP6V1G1, HNRNPUL1, ATP6V0D1, LCMT2, NOTCH2NLA, CD3D, HELQ, JPX,
ECI1, OGA, GTF2H1, ZC3HC1, GBF1, ZC3H6, TTC21A, PLEKHF1, TMEM18, HAX1, AQP10, FRG1, PEX16, AFTPH, GATB, ZC2HC1C, TIMM23, TPX2, NFXL1, MOGAT3, ATF6, SLC7A11, CHMP2A, NAGPA, LARS1,
CDC37, CUL9, DRG1, THAP5, PCSK4, POLR3A, CLN3, ZNF621, MAP1LC3B2, PREB, TNFRSF10B, H3C15, VHL, ANKLE1, RHBDD3, FASTKD2, CCDC126, CRLF3, SDR39U1, GSTM4, VIRMA, SLC35E3, DHX36, TEN1, BCAT2,
IFI30, RPL10, RPS3A, PRPF31, TARS1, COX17, EIF4A2, UBB, CAT, AIFM1, TFCP2, RNF216, PTRH2, H3C14, GCC2, SNX14, KIFAP3, DENR, TRIM56, HSPA9, HIRIP3, BLCAP, ZNF394, GFER, GCLM,
RMND1, LAPTM4A, IPPK, PARG, RBPJ, SNRNP40, MARCHF8, EIF1AD, ZNF862, ZNF227, CCDC86, AQR, SPMIP8, RPL27A, SLC25A53, SKIC8, OTUD5, RBM6, RPL7L1, MTF2, SLC30A6, ZNF764, SEC13, DDX46, HES1,
EIF2S2, TMEM143, WASHC5, RABGEF1, TTC27, MFAP1, ATR, ZNF74, IFNAR1, MGST2, SFSWAP, CALU, CCDC97, VMP1, NOL10, PSMD14, KLHDC4, IMPA1, GPATCH3, LEMD3, GOPC, KLHL28, B4GALNT1, ALKBH7, SNRPE,
FRG1BP, SLC12A2-DT, SUMF2, APOBEC3H, MRPL15, FSD1L, ZNF780A, ZC3H10, PRCP, MIR3175, NSUN5P2, PALB2, RPA2, TOGARAM1, CTR9, SNAR-A13, RCC1L, TIPRL, ARPC1A, H2AC19, RFC5, RNU11, PRELID2, LPXN, SNAR-A5,
PSMC3IP, PPP1R35, NKAPP1, DOLK, MPHOSPH10, GYPA, NIP7, STAG3L4, POLR2J3, KPNA2, SLC25A11, SUPT5H, CDK12, POFUT2, ZCCHC9, PRDX2, IQCE, ARMC2, CAPS2, BTBD10, KLC2, G6PC3, AFMID, TNFRSF10A, MTFR2,
EED, CFP, TATDN3, POLG2, TP53BP1, EMC1, CDK5RAP2, MGAT1, TBL2, POLD3, IPO9, RINT1, KIF22, EIF3E, CGGBP1, NAA50, BRCA1, CALM1, ATPSCKMT, ORC5, DNAJA2, TDP2, NUP62CL, RIOK1, NPHP1,
USP39, MTFR1L, CDC23, DDI2, GTF2H2, MCRS1, ZNF225, GYPE, ULK4, RRN3, TIMM44, MRPS11, CASP9, ZDHHC17, PPCDC, ZNF239, MAT2B, KIF9, STRIP2, CKLF-CMTM1, WDR27, ZNF335, LETMD1, NUP43, SF3B1,
NGLY1, SRP14, NEMP2, COQ5, H2AC11, SGO1, STIL, PRICKLE3, DPY19L4, ZCCHC4, LSM10, LOH12CR2, ECH1, PGGT1B, KAT7, NDUFB10, CCDC71L, BCOR, KARS1, S100Z, MRPL46, FAM161B, MRPS7, PDSS2, MIR4252,
MID1IP1, ZNF317, FAM86B1, SFPQ, SDHAF1, LNPK, JUNB, LINC00240, LDHA, CKAP5, EREG, MARCHF7, RPS20, BCCIP, XYLB, POP4, PKN3, RAB11A, TPI1P2, GPN3, SSBP1, FCRLA, CIAO3, CLCN7, USP4,
DDX41, YPEL1, PPIH, TM9SF2, TSC22D4, SNAR-A10, DRAP1, B3GAT3, TAF8, DGCR2, ATG4C, ERCC5, EIF2A, PNRC2, MIRLET7BHG, TRMT1, DLEU1, ZNF800, SINHCAF, RPL13, TMEM126A, LAMTOR2, MIR4651, SF3A2, HARS1,
TRIOBP, UBE3D, NOL8, NDUFA7, MAGEA12, ZNHIT1, NOC4L, MAPDA, CYB5R4, RPF2, FGD2, AHCYL1, ZNF510, FAM135A, DRC3, MCOLN1, LARP4, MYLIP, MICU1, CEP290, H2AC25, OXSM, ZNF669, ACTB, GSTCD,
SOCS2, EDC4, HEXA, METTL2B, WDR11, MRPS17, PRIM1, SPINK4, RPL8, SNRPF, TUBA1C, KIAA1143, CCNG1, PFDN4, ZNF561, DAB2, PPP5C, MED23, PEX12, CENPH, RPS7, TIMMDC1, NRDC, FAHD2A, ESCO1,
RABL2B, MIGA1, EXOSC4, KDM5B, CT45A5, RBM3, UBA6, UBA6-DT, ATG4B, ZNF44, ZNF674, WTAP, DSTYK, MMUT, STX16, SYNRG, PROCA1, SNX3, APBB3, RPS6, SNHG1, METAP1D, TBL1X, ATP6V0B, NR1H2,
DHX38, OTUD7B, CNOT4, ZNF28, EARS2, NDUFAF4, NRG4, SETD6, IREB2, RPL31, TMEM234, STARD3, TUBB4B, HNRNPM, ORC3, DDX11, ZNF501, ATAD2, DPH5, ACTL6B, TECPR1, TM9SF1, NDUFA6, LINS1, PIGG,
EXOC7, DHX35, EPM2A, COG8, RIF1, THADA, RTL8A, EIF2D, SULT1A2, PHB1, MIR3124, NUP42, RPS4X, OGT, MELTF, MRPL45P2, STARD7, RAB3GAP1, PMS2, TMEM87A, NUP133, SAR1A, SLC7A6OS, UBXN1, DDX19A,
DUSP23, SMG9, IGHMBP2, ERI1, AKR1A1, TRNAU1AP, ATL3, IARS2, LRIF1, RFC1, JAGN1, CYP3A5, RPL18, RAB6A, MPP1, GPX4, PCOLCE, SNAR-A12, NR2C2, RAB30, ARMC1, POLR2B, TRIB3, KIF15, LRG1,
RLN3, GFM1, PSME3, DNMT1, CSNK1A1, NLRX1, DNAJC9, RSAD1, IL4I1, PSMB2, MANEA, CREB3L3, BPGM, RPL27, HBEGF, PLIN3, IFT46, RPL38, TRIM37, IER5, NRAS, DMAP1, SETD4, NDUFA1, KBTBD4,
MAPKBP1, PDP2, RPS25, ATP6V1E1, TAF13, MIR4453, MAGEA6, RBM14-RBM4, ZNF391, COX8A, ECM1, PPP6C, ZKSCAN1, KLC4, PIGC, INO80B-WBP1, ADPRS, GPR107, ZMIZ1, SNHG4, ZSCAN30, NF2, UBE4B, MATCAP2, CXCL2,
FAM86B2, POR, RPS9, FBXO9, PNKP, PCM1, NOP58, FNIP1, CCDC71, TBCE, MOGS, EDEM3, PSMB6, RLF, ATP6V1D, APOBEC3D, ZCCHC17, TDG, FAM193B, HARS2, UPP1, FBXL9P, CDC25A, CENPL, MTMR9,
SLC30A9, MIR4435-1, NLE1, ZNF468, ZSCAN12, ANAPC10, GDAP1, RHOA, TMEM147, RRP1B, UBE2B, FBXO31, LYSMD1, VPS33A, SNAR-A4, PPP4R3B, SLX9, MTO1, ATG5, USE1, GATC, MAK16, E4F1, DDX55, EPB42,
COA7, BTD, NUP62, TDRD3, NDUFA13, INTS7, PPID, ZBED11, GNPAT, RNF4, ZNF410, HSPE1, VPS72, VTRNA1-2, APOOL, ENDOG, TOLLIP, BRD8, CHCHD10, IRAG1-AS1, ALDOA, VTN, PCCA, UBA52, POP7,
DGAT1, TOMM6, SYCP2L, CCDC57, STAG3L1, CILK1, TSEN34, AKAP8L, GPATCH8, SNHG20, NSA2, IFT80, KIF2C, CPOX, CENPP, SNAR-A3, MIR4435-2, NUF2, TOR1A, RRP15, DHDDS, ZYX, RAD51C, MMP19, S100PBP,
TSPAN31, RAPGEF6, TAF11, PIH1D2, VTA1, NUDT5, HILPDA, NKIRAS1, ZNF138, RNU12, MAGEA3, SLC39A8, SNAR-A7, TMEM198, RPAP3, RBM45, RHCE, DPP9, SNAR-A9, RBM4, FRS3, TSGA10, CDKL3, NFE2, SND1,
UBE2V2, ABCC5, COMMD4, DTL, CD52, CDKN2C, SNAR-A2, RPS28, TMEM116, MTF1, CARS1, MBTD1, XPC, USP8, CENPQ, INCA1, RPS16, LINC00115, DPAGT1, HUS1, EIF3M, VPS37B, CDS2, SLC19A2, GFI1B,
PLAAT3, CD46, SAT2, ZNF253, RRM1, TACO1, BBS12, ADAT1, FBXL18, PABPC4, TERF2IP, OCIAD1, SHPRH, EPN1, SCFD2, UQCRH, KIAA0825, LRGUK, DCAF16, SEC24C, FAM185A, LLPH, ATOX1, AAAS, NCOA5,
ZNF408, TMPO, EEF2, SPHK2, SLC25A51, PIGY, PCNA, RPL34, VPS13C, FBXW8, RAB14, ZNF271P, WASHC2C, WDR45, ECE2, SACM1L, CDC5L, DBI, EIF1B, SNORA78, ZNHIT2, RPAP1, ZNF76
